Pathway: altered vascular endothelial growth factor signaling pathway involving proteins affecting its expression
Species: Homo sapiens
Database: Rat Genome Database Pathway Ontology annotations
Description: An altered VEGF signaling pathway due to mutation(s), any activity change in the proteins that regulate VEGF expression. They include transcription factors such as the hypoxia-inducible factor and the many proteins impacting on the stability and/or activity of these factors.
Identifier: PW:0000353
Parent terms: is a altered vascular endothelial growth factor signaling pathway
Evidence codes: IDA direct assay; ISO sequence orthology

Genes annotated directly (2):
- VEGFA (vascular endothelial growth factor A): IDA PMID:18221855
- KDR (kinase insert domain receptor): ISO PMID:18221855
